amyloid-beta binding
Mus musculus, Gene Ontology annotations

Binding to an amyloid-beta peptide/protein.

Identifier: GO:0001540
Synonyms: beta-amyloid binding
Parent terms: is a peptide binding
Aspect: molecular function
Evidence codes: IBA biological aspect of ancestor; IDA direct assay; IEA electronic annotation; IGI genetic interaction; IMP mutant phenotype; IPI physical interaction; ISO sequence orthology; ISS sequence or structural similarity; TAS traceable author statement

Genes annotated directly (35):
- Prnp (prion protein): enables, IDA (has input ComplexPortal:CPX-1139; part of negative regulation of long-term synaptic potentiation) PMID:19242475; TAS PMID:22820466; IEA; ISO
- Itm2b (integral membrane protein 2B): enables, IBA; IEA; ISO
- Apoe (apolipoprotein E): enables, ISS; ISO; IEA
- Tgfb2 (transforming growth factor, beta 2): enables, ISS; IEA; ISO
- Apba1 (amyloid beta precursor protein binding family A member 1): enables, IBA; ISO
- Ldlrad3 (low density lipoprotein receptor class A domain containing 3): enables, IDA PMID:21795536
- Apbb1 (amyloid beta precursor protein binding family B member 1): enables, IEA; IBA; ISO
- Ephb2 (Eph receptor B2): enables, IPI with UniProtKB:P05067-PRO_0000000092 PMID:21113149
- Ldlr (low density lipoprotein receptor): enables, IPI with App PMID:22383525
- Tm2d1 (TM2 domain containing 1): enables, IDA PMID:11278849
- Tlr2 (toll-like receptor 2): enables, IDA (occurs in microglial cell) PMID:22198949; ISO
- Pcsk1n (proprotein convertase subtilisin/kexin type 1 inhibitor): enables, IEA
- Gprasp2 (G protein-coupled receptor associated sorting protein 2): enables, IDA PMID:9173930
- Itm2c (integral membrane protein 2C): enables, IBA; IEA; ISO
- Scarb1 (scavenger receptor class B, member 1): enables, IGI with Msr1 (part of scavenger receptor activity; has input amyloid-beta complex; positively regulates amyloid-beta clearance) PMID:11240025
- Gsap (gamma-secretase activating protein): enables, ISS; IEA; ISO
- Apoa1 (apolipoprotein A-I): enables, ISO; IEA
- Apba3 (amyloid beta precursor protein binding family A member 3): enables, IBA; ISO
- Pirb (paired Ig-like receptor B): enables, IDA PMID:24052308; IMP (occurs in cerebral cortex neuron) PMID:24052308; ISO
- Itga2 (integrin alpha 2): enables, IDA (occurs in epithelial cell; occurs in external side of plasma membrane) PMID:21126803
- Fpr2 (formyl peptide receptor 2): enables, IPI with UniProtKB:P05067-PRO_0000000092 PMID:11316806; ISO
- Marco (macrophage receptor with collagenous structure): enables, ISO; IEA
- Ldlrap1 (low density lipoprotein receptor adaptor protein 1): enables, IPI with App PMID:17727637; IEA; ISO
- Apbb3 (amyloid beta precursor protein binding family B member 3): enables, IEA; IBA; ISO
- Col25a1 (collagen, type XXV, alpha 1): enables, ISS; IBA; IEA; ISO
- Itm2a (integral membrane protein 2A): enables, IBA
- Itgb2l (integrin beta 2-like): enables, IBA
- Lrp8 (low density lipoprotein receptor-related protein 8, apolipoprotein e receptor): enables, IPI with App (occurs in neuron; has input App) PMID:16227578
- Itgb2 (integrin beta 2): enables, IMP (occurs in microglial cell; part of cell-substrate adhesion) PMID:18981818; IBA
- Msr1 (macrophage scavenger receptor 1): enables, IGI with Scarb1 (occurs in microglial cell) PMID:11240025; IBA
- Olfm1 (olfactomedin 1): enables, IDA PMID:22992957
- Fbxo2 (F-box protein 2): enables, IDA PMID:9173930
- Apba2 (amyloid beta precursor protein binding family A member 2): enables, IBA; ISO; IEA
- Apbb2 (amyloid beta precursor protein binding family B member 2): enables, IEA; IBA
- Dlgap3 (DLG associated protein 3): enables, IDA PMID:9173930

Genes annotated directly: enables, IEA; ISO (18):
- Ager (advanced glycosylation end product-specific receptor)
- Vbp1 (von Hippel-Lindau binding protein 1)
- Insr (insulin receptor)
- Adrb2 (adrenergic receptor, beta 2)
- Pfdn2 (prefoldin 2)
- Cd36 (CD36 molecule)
- Chrna7 (cholinergic receptor, nicotinic, alpha polypeptide 7)
- Fzd5 (frizzled class receptor 5)
- Pfdn5 (prefoldin 5)
- Trem2 (triggering receptor expressed on myeloid cells 2)
- Sorl1 (sortilin-related receptor, LDLR class A repeats-containing)
- Clu (clusterin)
- Cryab (crystallin, alpha B)
- Fzd4 (frizzled class receptor 4)
- Cd74 (CD74 antigen (invariant polypeptide of major histocompatibility complex, class II antigen-associated))
- Calcr (calcitonin receptor)
- Bace1 (beta-site APP cleaving enzyme 1)
- Pfdn6 (prefoldin subunit 6)

Genes annotated directly: enables, ISO (15):
Atp1a3, Clstn1, Cst3, Fcgr2b, Fpr3, Gria1, Gria2, Gria3, Grin1, Hba-a1, Hsd17b10, Ide, Ngfr, Pfdn1, Pfdn4
